Organism: Homo sapiens
Source: TransmiR v3, literature

Activated microRNAs (2):
- hsa-mir-132: BCG-823, ChIP, EMSA; PMID 28918037
- hsa-mir-320a: HeLa, ChIP, Luciferase reporter assay; PMID 30066913

Repressed microRNAs (2):
- hsa-mir-3913-1: LoVo;SW480, ChIP, Luciferase reporter assay; PMID 37816820
- hsa-mir-548p: Bel-7402, ChIP, Luciferase reporter assay; PMID 34904343

Transcription factor: ATF2 (activating transcription factor 2)
